Organism: Saccharomyces cerevisiae S288C
Source: Saccharomyces Genome Database phenotype annotations

Genes whose perturbation gives this phenotype (10):
- CDC45 (DNA replication initiation factor CDC45): null, heterozygous diploid, delayed chronological aging; exhibits delayed senescence during the initial 14 days; incapable of fo PMID:37907194
- MCM2 (MCM DNA helicase complex subunit MCM2): null, heterozygous diploid, delayed chronological aging; exhibits delayed senescence during the initial 14 days; incapable of fo PMID:37907194
- MCM3 (MCM DNA helicase complex subunit MCM3): null, heterozygous diploid, delayed chronological aging; exhibits delayed senescence during the initial 14 days; incapable of fo PMID:37907194
- MCM4 (MCM DNA helicase complex subunit MCM4): null, heterozygous diploid, delayed chronological aging; exhibits delayed senescence during the initial 14 days; incapable of fo PMID:37907194
- MCM5 (MCM DNA helicase complex subunit MCM5): null, heterozygous diploid, delayed chronological aging; exhibits delayed senescence during the initial 14 days; incapable of fo PMID:37907194
- MCM6 (MCM DNA helicase complex subunit MCM6): null, heterozygous diploid, delayed chronological aging; exhibits delayed senescence during the initial 14 days; incapable of fo PMID:37907194
- MCM7 (DNA replication licensing factor MCM7): null, heterozygous diploid, delayed chronological aging; exhibits delayed senescence during the initial 14 days; incapable of fo PMID:37907194
- PSF1 (DNA replication protein PSF1): null, heterozygous diploid, delayed chronological aging; exhibits delayed senescence during the initial 14 days; incapable of fo PMID:37907194
- PSF2 (DNA replication protein PSF2): null, heterozygous diploid, delayed chronological aging; exhibits delayed senescence during the initial 14 days; incapable of fo PMID:37907194
- PSF3 (DNA replication protein PSF3): null, heterozygous diploid, delayed chronological aging; exhibits delayed senescence during the initial 14 days; incapable of fo PMID:37907194

Phenotype: chronological lifespan: abnormal
The number of days that a culture remains viable in stationary phase.
